# cerebral malaria

Organism: Xenopus tropicalis
Source: Alliance of Genome Resources disease annotations
Evidence codes: IEA electronic annotation

A malaria that involves neurologic damage resulting from blockage of the blood vessels, caused due to the infection of the red blood cells by Plasmodium species.

Associated genes (2):
- ace2 (angiotensin converting enzyme 2): implicated via orthology, IEA based on ACE2 (Hsa)
- nrg1 (neuregulin 1): implicated via orthology, IEA based on NRG1 (Hsa)

Identifier: DOID:14069
Synonyms: malarial encephalitis; Malaria Meningitis
Parent terms: is a malaria; is a Central Nervous System Protozoal Infections
